# PD119697

Organism: Homo sapiens
Source: Probes & Drugs

Targets (4):
- GRM8 (glutamate metabotropic receptor 8): cellular pActivity 5.18
- GRM6 (glutamate metabotropic receptor 6): cellular pActivity 5.86
- GRM3 (glutamate metabotropic receptor 3): cellular pActivity 9.96
- GRM2 (glutamate metabotropic receptor 2): cellular pActivity 9.8
